Organism: Mus musculus
Source: miEAA, GO Annotations indirect mature

microRNAs (26):
mmu-miR-1195, mmu-miR-124-3p, mmu-miR-139-5p, mmu-miR-1843b-5p, mmu-miR-1894-3p, mmu-miR-3082-5p, mmu-miR-3089-5p, mmu-miR-3108-5p, mmu-miR-329-3p, mmu-miR-362-3p, mmu-miR-382-5p, mmu-miR-425-5p, mmu-miR-466f-3p, mmu-miR-466i-3p, mmu-miR-466q, mmu-miR-467f, mmu-miR-5135, mmu-miR-539-5p, mmu-miR-665-3p, mmu-miR-669c-3p, mmu-miR-7018-3p, mmu-miR-7023-3p, mmu-miR-7068-3p, mmu-miR-759, mmu-miR-764-3p,
mmu-miR-804

microRNA set: postsynaptic recycling endosome (GO:0098837)
